EIF3M
Homo sapiens, Enrichr library BioPlex 2017

Set type: proteins that physically interact with the named protein or belong to its complex
Resource: http://bioplex.hms.harvard.edu/

Genes (16):
EIF3A, EIF3D, EIF3B, EIF3F, EIF3L, USP34, GPBP1L1, EIF3G, EIF3H, EIF3C, EIF3E, EIF3I, EIF3K, EIF3CL, PSMD12, EIF4A1
